GO term: laminin-1 binding
Species: Rattus norvegicus
Database: Gene Ontology annotations
Description: Binding to laminin-1, a glycoprotein trimer with the subunit composition alpha1, beta1, gamma1.
Identifier: GO:0043237
Synonyms: laminin-111 binding
Parent terms: is a laminin binding
Aspect: molecular function
Evidence codes: IDA direct assay; IEA electronic annotation; ISO sequence orthology; ISS sequence or structural similarity

Genes annotated directly (6):
- Pxdn (peroxidasin): enables, IEA; ISO
- Nid1 (nidogen 1): enables, ISO
- Shh (sonic hedgehog signaling molecule): enables, ISS; ISO
- Dag1 (dystroglycan 1): enables, IDA PMID:9153251; IEA; ISO
- Slit2 (slit guidance ligand 2): enables, ISO
- Thbs4 (thrombospondin 4): enables, IDA PMID:10956668
